Organism: Caenorhabditis elegans
Source: Alliance of Genome Resources disease annotations
Evidence codes: IEA electronic annotation

Associated genes (1):
- dhc-1 (Dynein heavy chain, cytoplasmic): implicated via orthology, IEA based on DYN1 (Sce), DYNC1H1 (Hsa)

Disease: spinal muscular atrophy with lower extremity predominant 1
A spinal muscular atrophy with lower extremity predominance that has material basis in heterozygous mutation in the DYNC1H1 gene on chromosome 14q32.
Identifier: DOID:0070351
Synonyms: Kugelberg-Welander syndrome, autosomal dominant; lower extremity-predominant spinal muscular atrophy 1, autosomal dominant; proximal juvenile spinal muscular atrophy, autosomal dominant; SMA-LED; SMALED1; Spinal Muscular Atrophy, Childhood, Proximal, Autosomal Dominant
Parent terms: is a spinal muscular atrophy with lower extremity predominant
